Transcription factor: ZBED2 (zinc finger BED-type containing 2)
Species: Homo sapiens
Database: ChEA3 tissue library, osteoblast
Content: genes co-expressed with the factor in samples of this tissue

Co-expressed genes (300):
CPO, OR52V1P, AMD1P1, RNF212, FAM8A1, OLFM5P, RP11-480N24.4, PCDHB5, COL1A1, LINC00933, CCDC73, PAPSS1, CPEB3, UBQLNL, COPZ2, HEATR5A, RP11-597A11.3, PRR16, VDAC1P5, RP11-410L14.1, ZNF575, ZIC4, PDCD4, RP11-254A17.1, TMEM167B,
DKK2, AIDA, SUMO2P13, HEMGN, GHR, PPIAP25, COL21A1, TDRD9, ARL4AP2, MS4A5, CCND3P1, USP50, IL17D, JAZF1, RP11-451M19.2, C2CD4A, LGR5, KLHL20, CD96, RP11-477G18.1, RPL23AP81, NCK1, HNRNPH1P3, CPA1, RPL21P43,
IGLVIVOR22-2, RP11-290I21.2, THRB, PPP2R2DP1, PPIC, KCNIP1, ALDH1L2, RP11-293D9.2, CCDC85A, RP11-688D15.1, LRRC8D, CH17-264B6.3, ZNF547, GPR88, CILP2, COX4I1P1, ITGA10, RP11-153M7.1, CYP2A7, NPAS3, SIX2, WIPF1, SYNJ1, SMIM14, PLCL1,
AGMO, STIM2, GPR78, AC104057.1, SSX7, PKDREJ, TRIM50, MRPL9P1, RP11-116B13.1, KAZALD1, TAS2R5, YWHAZP7, TMEM168, CNTN3, KDELR2, KLRC4-KLRK1, BMS1P11, GSTA4, PROSER2, PRICKLE1, GAP43, IHH, PPP3CB, TRAM1, FSTL1,
AC002075.4, ZFHX4, MTMR10, SAMD5, XXBAC-B476C20.11, ARL2BP, NHSL2, ATP5PBP5, RSPO2, PLEKHA1, CTD-2122P11.1, LDB2, CFH, TTPAL, VN1R5, YWHAEP1, PCDHGA6, RP5-892G5.2, DPP3P1, FAM107B, CTDSPL, DPY19L3, SH3GLB1, RPL6P25, PCDHGA10,
AC073135.8, CICP6, NUCB2, RP11-1084J3.1, ATF7, AC010492.2, ECM2, FAM171B, RAB14, DIRAS2, RP11-120J4.1, SCUBE2, CPAMD8, ARHGAP23, OGN, HLF, MAGT1, STON1, RERG, RPS6P25, ALCAM, CPZ, RP11-386G11.11, GPM6B, CERS6,
TMPRSS11GP, RTL8B, CTD-2647E9.1, NAP1L3, SDCBPP2, PCDHGA2, GTF2IP1, RP11-402L1.12, IGFN1, ZNF705A, CNR1, MRPS21P3, RPL7P22, FLRT3, ZC3H7A, GNL3LP1, SEC24D, LINGO1, SEC63, ASNSP3, BIVM, NEO1, FBXL7, MRO, NPR3,
SRSF8, GOLPH3, MBLAC2, WASF1, ARL6IP5, NEK1, ARMCX2, TENM2, ZNF449, BAG2, GNPDA2, DESI2, EFNA5, PIGUP1, PTPRA, SUSD6, ADARB1, PDIA5, RP11-508N22.9, SRY, MFAP5, EPS8, C1orf162, PCDHB12, ELOVL5,
RGS5, NAPEPLD, BUD13P1, FAM3C, ADAM5, TOB1, COL11A1, SLC9B2, EPHA5, ROCK2, HGSNAT, ZNF287, PIGK, HNRNPKP2, NRBF2P2, HSPD1P16, SLC25A5P3, TMEM9B, OLFML2A, SESN3, RBMXP4, PDGFD, KRT18P47, GMNC, LYZL1,
PCDHGB1, NFIX, AC084219.2, C6, FBXO11, PARVA, KLRG1, ANP32D, RAB7B, RP11-676F20.2, ENDOD1, FAM27D1, GSTO3P, SCRG1, RP11-724O16.1, FHL1, RPSAP31, TLR5, TMEM50A, LRRC66, PPP6R2P1, RP11-50B3.1, GRAMD2B, RP11-397J20.1, CTAG1A,
ELANE, BACE1, OR52T1P, ATP5F1AP8, ZNF302, CDK14, BMS1P16, FRG1JP, OR1N1, ENG, LTC4S, TRMT13, FAM47C, RPL23AP46, RP11-71B7.1, PALMD, GNB4, SDR42E1P2, COL8A1, NDFIP1, GLT8D1, ERP44, ZBED5, GALNT1, RXFP2,
RWDD4, RP11-797H7.1, COG5, RP11-574M7.1, PLEKHG5, PALS1, LIX1L, ENTPD5, LAMA2, RCBTB2, PCDHB4, RPL31P7, ZMAT3, WIPF2, SLC25A43, RP11-525E9.1, INSRR, PSAT1P4, PCDHB6, VSNL1, KRT39, GLUD1P6, PRKAG2, ELAC1, ADAMTS3
